GO term: RNA binding
Organism: Bos taurus
Source: Gene Ontology annotations
Aspect: molecular function
Further genes annotated only to more specific terms: 307
Evidence codes: IBA biological aspect of ancestor; IDA direct assay; IEA electronic annotation; ISS sequence or structural similarity
Binding to an RNA molecule or a portion thereof.
Identifier: GO:0003723
Parent terms: is a nucleic acid binding
Child terms with annotated genes: tRNA binding (47); RNA cap binding (15); regulatory region RNA binding (1); G-quadruplex RNA binding (4); double-stranded RNA binding (50); single-stranded RNA binding (52); mRNA binding (246); 7S RNA binding (6); snRNA binding (46); rRNA binding (72); snoRNA binding (26); ribonuclease P RNA binding (9); RNA stem-loop binding (10); pre-mRNA binding (25); telomeric repeat-containing RNA binding (2); regulatory RNA binding (38); telomerase RNA binding (12); primary miRNA binding (7); pre-miRNA binding (4); histone pre-mRNA DCP binding (2); lncRNA binding (16); alpha-aminoacyl-tRNA binding (2)

Genes annotated directly (7):
- CAPRIN1 (cell cycle associated protein 1): enables, ISS; IBA
- CPSF6 (cleavage and polyadenylation specific factor 6): contributes to, IEA | enables, IEA
- CWC15 (CWC15 spliceosome associated protein homolog): enables, ISS; IBA
- DHX9 (DExH-box helicase 9): enables, IDA PMID:7511411; IEA; IBA
- LSM7 (LSM7 homolog, U6 small nuclear RNA and mRNA degradation associated): contributes to, IBA
- NUDT21 (nudix hydrolase 21): contributes to, IEA
- WRAP53 (WD repeat containing antisense to TP53): enables, IBA; IEA; ISS

Genes annotated directly: enables, IEA; IBA (63):
- SFPQ (splicing factor proline and glutamine rich)
- RO60 (Ro60, Y RNA binding protein)
- CPSF2 (cleavage and polyadenylation specific factor 2)
- SNRPF (small nuclear ribonucleoprotein polypeptide F)
- NOL8 (nucleolar protein 8)
- EXOSC3 (exosome component 3)
- LARP7 (La ribonucleoprotein 7, transcriptional regulator)
- NXF1 (nuclear RNA export factor 1)
- TSN (translin)
- RPL10A (ribosomal protein L10a)
- FBL (fibrillarin)
- SNRPD1 (small nuclear ribonucleoprotein D1 polypeptide)
- G3X7N2
- EXOSC2 (exosome component 2)
- SMNDC1 (survival motor neuron domain containing 1)
- UPF1 (UPF1 RNA helicase and ATPase)
- RBM6 (RNA binding motif protein 6)
- RPL19 (ribosomal protein L19)
- HNRNPAB (heterogeneous nuclear ribonucleoprotein A/B)
- FUS (FUS RNA binding protein)
- SUGP2 (SURP and G-patch domain containing 2)
- OOEP (oocyte expressed protein)
- TARDBP (TAR DNA binding protein)
- RBM18 (RNA binding motif protein 18)
- LOC785244 (nuclear RNA export factor 3)
- RPL30 (ribosomal protein L30)
- RBM5 (RNA binding motif protein 5)
- SNU13 (small nuclear ribonucleoprotein 13)
- RBM14 (RNA binding motif protein 14)
- LOC112445002 (HIV Tat-specific factor 1)
- HNRNPF (heterogeneous nuclear ribonucleoprotein F)
- RALYL (RALY RNA binding protein like)
- LOC107132243 (U6 snRNA-associated Sm-like protein LSm6)
- SMN2 (survival of motor neuron 2, centromeric)
- PSPC1 (paraspeckle component 1)
- LOC107131530 (small nuclear ribonucleoprotein F)
- RPL14 (ribosomal protein L14)
- SCAF4 (SR-related CTD associated factor 4)
- RSL1D1 (ribosomal L1 domain containing 1)
- NXF3 (nuclear RNA export factor 3)
- HTATSF1 (HIV-1 Tat specific factor 1)
- A0A3Q1LKR0
- ATXN1L (ataxin 1 like)
- WDR75 (WD repeat domain 75)
- LOC101906318 (SRA stem-loop-interacting RNA-binding protein, mitochondrial)
- EIF4B (eukaryotic translation initiation factor 4B)
- NIFK (nucleolar protein interacting with the FHA domain of MKI67)
- CWC22 (CWC22 spliceosome associated protein homolog)
- PCID2 (PCI domain containing 2)
- HABP4 (hyaluronan binding protein 4)
- E1B8L7
- SREK1 (splicing regulatory glutamic acid and lysine rich protein 1)
- EIF4H (eukaryotic translation initiation factor 4H)
- RBM34 (RNA binding motif protein 34)
- RBM12 (RNA binding motif protein 12)
- YTHDC2 (YTH N6-methyladenosine RNA binding protein C2)
- LOC540405 (heterogeneous nuclear ribonucleoprotein F-like)
- DICER1 (dicer 1, ribonuclease III)
- A0A3Q1LP69
- RPL7 (ribosomal protein L7)
- NOM1 (nucleolar protein with MIF4G domain 1)
- HNRNPH2 (heterogeneous nuclear ribonucleoprotein H2)
- RPL7A (ribosomal protein L7a)

Genes annotated directly: enables, IEA (489):
A0A3Q1LQD0, A0A3Q1LQK3, A0A3Q1LTK1, A0A3Q1M0D1, A0A3Q1M2Z2, A0A3Q1M3F3, A0A3Q1M5G4, A0A3Q1MD54, A0A3Q1MGV5, A0A3Q1MN57, A0A3Q1MRS1, A0AAA9RVX2, A0AAA9SFF4, A0AAA9SK06, A0AAA9T1L2, A0AAA9TEU1, A0AAA9TXY5, A0AAF6DM04, A0ABI0NQ32, A0ABI0NS48, A0ABI0NU00, A0ABI0NW65, A0ABI0P5H1, A0ABI0P6I3, A0ABI0P7K4,
A1CF, ACO1, ADAD1, ADAD2, ADAR, ADARB1, ADARB2, ADAT1, AGO1, AGO2, AGO3, AGO4, AIMP1, AKAP1, AKAP17B, ALKBH8, ALYREF, ANKHD1, ANKRD17, ASCC1, ATXN1, ATXN2, ATXN2L, BARD1, BICC1,
BOLL, BRCA1, CASC3, CASP7, CCDC9, CDKN2AIP, CELF1, CELF3, CELF4, CELF5, CELF6, CHERP, CIRBP, CNOT4, CNP, CPEB1, CPEB2, CPEB3, CPEB4, CPSF4, CPSF7, CRNKL1, CSTF2, CSTF2T, CTIF,
DAZAP1, DAZL, DCP2, DDX1, DDX10, DDX18, DDX21, DDX24, DDX31, DDX43, DDX50, DDX51, DDX53, DDX54, DDX55, DGCR8, DIS3, DIS3L, DIS3L2, DKC1, DNAJC17, DND1, DRG2, DROSHA, DUSP11,
DZIP3, E1BGR7, E1BIM7, ECHDC2, EDC3, EIF1AD, EIF1AX, EIF1AY, EIF2AK2, EIF2D, EIF2S1, EIF3A, EIF3B, EIF3CL, EIF3G, EIF3K, EIF4E, EIF4E1B, EIF4E2, EIF4E3, EIF4G1, EIF4G2, EIF4G3, EIF5A, EIF5A2,
ELAVL1, ELAVL2, ELAVL3, ELAVL4, ENOX1, ENOX2, ERAL1, ESRP1, ESRP2, EWSR1, EXOSC1, F1ME11, F1MJH2, F1N235, FARSB, FBLL1, FMR1, FUBP1, FUBP3, FXR1, FXR2, G3BP1, G3BP2, G3MZ83, G3N0K3,
G3N267, G5E5I0, GAR1, GEMIN5, GEMIN6, GEMIN7, GPBP1, GPBP1L1, GPKOW, GRSF1, HBP1, HDLBP, HECA, HNRNPA1, HNRNPA2B1, HNRNPA3, HNRNPC, HNRNPD, HNRNPDL, HNRNPH1, HNRNPH3, HNRNPK, HNRNPL, HNRNPLL, HNRNPM,
HNRNPR, HNRNPU, IFIH1, IGF2BP1, IGF2BP2, IGF2BP3, IGHMBP2, ILF3, IMP3, IREB2, KDM1A, KHDC3L, KHDC4, KHDRBS1, KHDRBS2, KHDRBS3, KHSRP, KIN, KRR1, LARP1, LARP1B, LARP4, LARP4B, LARP6, LOC100848353,
LOC101903900, LOC112442676, LOC112443416, LOC112446470, LOC132344535, LOC132344734, LOC508834, LOC515358, LOC521086, LOC534630, LOC538435, LOC614922, LOC615581, LOC781499, LOC784438, LOC785761, LOC788414, LRPPRC, LRRC47, LSM1, LSM10, LSM11, LSM12, LSM14A, LSM14B,
LSM4, LSM6, LSM8, MARF1, MATR3, MCTS1, MEPCE, METTL16, METTL3, MEX3A, MEX3B, MEX3C, MEX3D, MIF4GD, MRM1, MRM3, MRPL1, MRPL24, MRPS5, MSI1, MSI2, MTHFSD, MTREX, MYEF2, NAA38,
NAF1, NANOS1, NANOS2, NANOS3, NCBP1, NCBP2, NHP2, NIP7, NONO, NOP2, NOP56, NOP58, NOP9, NOVA1, NOVA2, NR0B1, NSUN2, NSUN5, NSUN6, NSUN7, NUCLEOLIN, NUFIP1, NUFIP2, NXF2, PABPC1,
PABPC1L, PABPC4, PABPC4L, PABPC5, PABPN1, PABPN1L, PAIP1, PAN3, PAPOLA, PAPOLB, PAPOLG, PCBP2, PCBP3, PCBP4, PIWIL1, PIWIL2, PIWIL3, PIWIL4, PNO1, PNPT1, POLDIP3, POP4, PPARGC1A, PPARGC1B, PPIE,
PPIL4, PPP1R21, PPRC1, PRDM14, PRPF8, PSMA6, PTBP1, PTBP2, PTBP3, PUF60, PUM1, PUM2, PUM3, PURB, PUS1, PUS10, PUS3, PUS7, PUS7L, PUSL1, QKI, RAD51AP1, RALY, RAMAC, RAVER1,
RAVER2, RBFOX1, RBFOX3, RBM10, RBM11, RBM12B, RBM15, RBM15B, RBM17, RBM19, RBM20, RBM22, RBM23, RBM24, RBM25, RBM26, RBM27, RBM28, RBM3, RBM33, RBM38, RBM39, RBM41, RBM42, RBM43,
RBM44, RBM45, RBM46, RBM47, RBM4B, RBM8A, RBMS1, RBMS2, RBMS3, RBMX, RBMX2, RBPMS, RC3H1, RC3H2, RDM1, REXO5, RNASEH2A, RNASET2, RNMT, RNPC3, RNPS1, RPF1, RPL26, RPL26L1, RPL7L1,
RPL8, RPS15, RPS18, RPS2, RPS20, RPS3, RPS4X, RPS4Y1, RPS5, RPS9, RPUSD1, RPUSD2, RPUSD3, RPUSD4, RRP7, RTRAF, SAFB, SAFB2, SAMD4A, SAMD4B, SART3, SCAF8, SETD1A, SETD1B, SF1,
SF3A3, SF3B4, SF3B5, SF3B6, SFSWAP, SKIC2, SLBP, SLBP2, SLIRP, SLTM, SND1, SNRNP35, SNRPB, SNRPB2, SNRPD2, SNRPD3, SNRPE, SNRPN, SON, SPEN, SRP19, SRP68, SRSF10, SRSF11, SRSF12,
SRSF2, SRSF4, SRSF5, SRSF7, SRSF9, SSB, STAT3, STAU1, STAU2, SUGP1, SUZ12, SYNCRIP, SYNJ1, SYNJ2, TAF15, TARBP1, TARBP2, TDRD10, TDRKH, TEP1, TERT, THUMPD1, THUMPD2, THUMPD3, TIA1,
TIAL1, TNRC6C, TRA2A, TRA2B, TRIM32, TRMT1, TRMT1L, TRNAU1AP, TRNT1, TRUB1, TRUB2, U2AF1, U2AF1L4, U2AF2, U2SURP, UBR5, UHMK1, UPF2, VIM, XPO5, XRCC5, YARS1, YTHDC1, YTHDF1, YTHDF2,
YTHDF3, YY1, ZBED4, ZBP1, ZC3H12A, ZC3H4, ZC3H6, ZC3H8, ZCCHC3, ZCRB1, ZNF106, ZNF638, ZRSR2, ZRSR2Y

Genes annotated directly: enables, IBA (75):
A0A3Q1LQ19 GPATCH1 FASTKD3 A0A3Q1M4M0 SNRNP200 RPL11 PRPF40A ZCCHC7 RPS16 DHX37 HELZ E1BCL3 RPL3 RPP30 BMS1 NELFCD ASCC3 RPL22L1 F1N7K4 DNA2 NUP98 HNRNPUL2 RPL3L A0A3Q1LUD4 XRN2
IFIT2 RPL4 FASTK EIF3I SRRT FASTKD4 MRPS9 NPM3 NPM1 NPM2 HARS1 PNLDC1 HARS2 F1N7A3 RPS10 APOBEC1 DHX35 G3N2R1 FASTKD2 G3MXR5 RPL6 DHX29 E1BAT6 F1MFF4 DHX57
AICDA DARS1 TDRD3 PRRC2A EXOSC5 RRP12 FASTKD5 DHX16 EIF1 RPP25L ABT1 BRIX1 APOBEC2 EBNA1BP2 RPL13 STRAP DHX38 APOBEC3H EXOSC4 TSNAX C1D PYM1 DQX1 TSR1 DHX8

Genes annotated directly: enables, IBA; IEA (8):
RAE1, AQR, SURF6, MBNL1, LOC100139670, XRN1, ZCCHC8, ZNFX1

Genes annotated directly: enables, IEA; ISS (14):
AGER, ENDOU, NELFE, PCBP1, RBFOX2, RBM4, RBM7, RBMXL2, SNRNP70, SNRPA, SRSF1, SRSF3, SRSF6, TUT1

Genes annotated directly: enables, IEA; ISS; IBA (4):
CPSF3, MOV10, PARN, SF3A1

Genes annotated directly: contributes to, IBA | enables, IEA (4):
- LSM3 (LSM3 homolog, U6 small nuclear RNA and mRNA degradation associated)
- SNRPG (small nuclear ribonucleoprotein polypeptide G)
- LOC107132556 (small nuclear ribonucleoprotein G-like)
- LSM5 (LSM5 homolog, U6 small nuclear RNA and mRNA degradation associated)

Genes annotated directly: enables, ISS (4):
DHX30 YBX1 UNC50 SAMHD1

Genes annotated directly: enables, ISS; IEA (5):
- DHX36 (DEAH-box helicase 36)
- EIF3D (eukaryotic translation initiation factor 3 subunit D)
- HSP90B1 (heat shock protein 90 beta family member 1)
- MDH2 (malate dehydrogenase 2)
- SHFL (shiftless antiviral inhibitor of ribosomal frameshifting)
